Organism: Sus scrofa
Source: Gene Ontology annotations
Aspect: biological process
Evidence codes: IBA biological aspect of ancestor; IEA electronic annotation

Genes annotated directly (2):
- OTOP1 (otopetrin 1): involved in, IEA
- PARP14 (poly(ADP-ribose) polymerase family member 14): involved in, IBA; IEA

GO term: negative regulation of type II interferon-mediated signaling pathway
Any process that decreases the rate, frequency or extent of an interferon-gamma-mediated signaling pathway.
Identifier: GO:0060336
Synonyms: negative regulation of immune interferon-mediated signaling pathway; negative regulation of interferon-gamma-mediated signalling pathway
Parent terms: is a negative regulation of cytokine-mediated signaling pathway; is a negative regulation of response to type II interferon; is a regulation of type II interferon-mediated signaling pathway
Regulates: negatively regulates type II interferon-mediated signaling pathway
